Organism: Rattus norvegicus
Source: Gene Ontology annotations
Aspect: biological process
Evidence codes: ISO sequence orthology

Genes annotated directly (1):
- Mecp2 (methyl CpG binding protein 2): involved in, ISO

Further genes annotated to more specific terms (9):
Dlg2, Hspb1, Kif5a, Kif5b, Kif5c, Map1a, Mapk8ip3, Neto1, Rab27b

GO term: protein localization to presynapse
A process in which a protein is transported to, or maintained in, a location within a presynapse.
Identifier: GO:1905383
Synonyms: protein localisation in presynapse; protein localisation to presynapse; protein localization in presynapse; recruitment of presynaptic proteins
Parent terms: is a protein localization to synapse
Child terms with annotated genes: anterograde axonal protein transport (9)
